Phenotype: RNA modification: increased
Species: Saccharomyces cerevisiae S288C
Database: Saccharomyces Genome Database phenotype annotations
Description: Covalent modification of a specified RNA; type of modification specified.
Child terms with annotated genes: RNA modification: increased (tunicamycin) (1); RNA modification: increased (1,4-dithiothreitol) (1)

Genes whose perturbation gives this phenotype (13):
- CAF40 (CCR4-NOT core subunit CAF40): repressible, homozygous diploid, meiosis, increase in N6-methyladenosine (m6A) modified mRNA levels in meiotic cells, indicative of impaired m PMID:36422864
- TIM8 (protein transporter TIM8): null, classical genetics, increased levels of spliced HAC1 mRNA levels in the null mutant relative to wt, indicative of induce PMID:40001574
- NOT3 (CCR4-NOT core subunit NOT3): null, homozygous diploid, meiosis, increase in N6-methyladenosine (m6A) modified mRNA levels in meiotic cells, indicative of impaired m PMID:36422864
- MED2 (Med2p): null, classical genetics, slight increase in the levels of spliced HAC1 mRNA in the unstressed null mutant compared to wt wher PMID:33045248
- PHO92 (mRNA-binding phosphate metabolism regulator): null, homozygous diploid, sporulation | synchronized, N6-methyladenosine (m6A) modified mRNA levels are induced similar to wt in meiotic cells, using an S PMID:35934316; null, homozygous diploid, meiosis, marked increase in the levels of N6-methyladenosine (m6A) modified mRNA in meiotic cells; indicative PMID:36422864
- RAI1 (decapping nuclease): null, classical genetics, enrichment of more than half of all detected nicotinamide adenine dinucleotide (NAD) capped RNA spec PMID:33139726
- PCF11 (Pcf11p): conditional, classical genetics, elevated temperature (37°C), increased poly(A) tail length PMID:9032237
- KTI12 (Kti12p): null, classical genetics PMID:30916349
- RRP6 (exosome nuclease subunit RRP6): null, classical genetics, polyadenylation of mRNA increases PMID:18614049
- DXO1 (Dxo1p): null, classical genetics, enrichment of more than half of all detected nicotinamide adenine dinucleotide (NAD) capped RNA spec PMID:33139726
- RAT1 (ssRNA exonuclease RAT1): repressible, homozygous diploid, meiosis, increase in N6-methyladenosine (m6A) modified mRNA levels in meiotic cells; indicative of impaired m PMID:36422864
- APQ12 (Apq12p): null, classical genetics, distribution of poly(A) tail length of MFA2 mRNA was extended 20-40 residues longer than in wt strai PMID:15273328
- PAB1 (polyadenylate-binding protein): conditional, classical genetics, permissive temperature (30°C), increased average poly(A) tail length; further enhanced at 37 deg C PMID:2673535; repressible, classical genetics, increased average poly(A) tail length PMID:2673535

Further genes annotated to more specific terms (1):
RPT3
